Organism: Danio rerio
Source: Gene Ontology annotations
Aspect: molecular function
Evidence codes: IEA electronic annotation

Genes annotated directly: enables, IEA (4):
- entpd5b (ectonucleoside triphosphate diphosphohydrolase 5b)
- nudt18
- entpd5a (ectonucleoside triphosphate diphosphohydrolase 5a)
- cant1b (calcium activated nucleotidase 1b)

Further genes annotated to more specific terms (7):
- entpd8 (ectonucleoside triphosphate diphosphohydrolase 8)
- entpd2a.2 (ectonucleoside triphosphate diphosphohydrolase 2a, tandem duplicate 2)
- entpd2b (ectonucleoside triphosphate diphosphohydrolase 2b)
- adprm (ADP-ribose/CDP-alcohol diphosphatase, manganese dependent)
- slc25a42 (solute carrier family 25 member 42)
- nudt15
- entpd4 (ectonucleoside triphosphate diphosphohydrolase 4)

GO term: nucleoside diphosphate phosphatase activity
Catalysis of the reaction: a nucleoside diphosphate + H2O = a nucleoside monophosphate + phosphate.
Identifier: GO:0017110
Synonyms: nucleoside diphosphatase activity; nucleoside-diphosphatase activity
Parent terms: is a pyrophosphatase activity
Child terms with annotated genes: GDP phosphatase activity (6); ADP phosphatase activity (2); 8-oxo-dGDP phosphatase activity (2); 8-oxo-GDP phosphatase activity (1); 8-hydroxy-dADP phosphatase activity (1); UDP phosphatase activity (6)
